# ESCRT-0 complex

Organism: Schizosaccharomyces pombe
Source: Gene Ontology annotations
Aspect: cellular component
Evidence codes: IBA biological aspect of ancestor; IPI physical interaction

A protein complex required for the recycling of Golgi proteins, formation of lumenal membranes and sorting of ubiquitinated proteins into those membranes. This complex includes Vps1p and Hse1p in yeast and the Hrs and STAM proteins in mammals.

Genes annotated directly (2):
- sst4 (ESCRT 0 complex subunit sst4): part of, IPI PMID:17951524; IPI with hse1 PMID:17951524; IBA
- hse1 (ESCRT-0 subunit protein HSE1): part of, IPI PMID:17951524; IPI with sst4 PMID:17951524; IBA

Identifier: GO:0033565
Synonyms: Hrs/STAM complex; Vps27p-Hse1p complex
Parent terms: is a ESCRT complex
